Term: placenta (part 3 of 3)
Species: Sus scrofa
Database: TISSUES (Jensen lab), experiments channel; confidence from 1 to 5
Description: The vascular organ in mammals except monotremes and marsupials that unites the fetus to the maternal uterus and mediates its metabolic exchanges through a more or less intimate association of uterine mucosal with chorionic and usually allantoic tissues; also: an analogous organ in another animal.
Identifier: BTO:0001078
Parent terms: is a internal female genital organ; part of fetus
Aspect: BrendaTissueOBO

Genes annotated directly: confidence 1, Array, continued:
RGL1, GBF1, NOL4L, MAN1A1, ZNF664, RPL27, DNAJC7, VMA21, MOB1B, MED14, GNG10, VBP1, KIZ, TRAF7, SGMS1, AMT, EEIG2, PCGF5, COPS5, RFX1, DUSP3, TNRC18, TCTN1, PREP, PSMD10,
RPL39, GRAMD1A, COG4, DACT1, CHORDC1, ST7L, CLUH, SCYL2, AUTS2, EPHA2, COQ6, TYRO3, CCDC88C, SDR16C5, MMP13, RNF145, UBA5, SAMD4B, RNF167, ATP9B, NME4, MPP7, PPP6C, SNX27, TRA2B,
LHB-2, NBN, NRDC, NR4A1, NAPA, CYBB, CDK18, SULF2, RRP15, ZNF462, MYBBP1A, IL2RG, ACOT6, PLD2, ARRB1, ABCB9, TMEM37, HBS1L, LOC100152428, APLP1, SRGAP2, FGR, ECM1, SMU1, ZMYM4,
CAPN5, NHSL1, DOCK9, JADE2, PIK3AP1, CPT1B, ELP3, MAP3K21, STK35, NBL1, HNF4A, HELZ, RAPGEF1, PJA2, CLASP2, TTC14, TEX261, RHBDF2, LPGAT1, CRLF3, OXR1, CAPZA1, PPCS, ssc-miR-181d-5p, CHMP3,
CNRIP1, ENOSF1, PALS1, GALR3, SYN2, TNPO3, NID2, AP4S1, SOS1, UBR2, CCNG2, ZMYND11, LOC100155138, IL17RA, HSPH1, PRM1, MMD, SPRYD7, HP, SETD2, PITX2, COX7A2, TRMT10A, SOX13, PLEKHA5,
HMG20A, WT1, IGF1, SH3D19, TMEM184C, VAMP7, TMEM192, CSRP2, MAPKAPK5, PGAP6, LOC100514909, ITGB4, PHB2, DGCR8, AGAP1, RALY, MAGI1, SLC30A2, SAP30L, F8A1, GSS, AURKA, MCEE, NCBP1, FAR1,
PCK1, TWSG1, PPP1R3D, BYSL, ATP6V1F, NNAT, NIBAN2, SLC25A29, TOR1AIP1, ZFAND5, NARS1, MRPS22, RENBP, RAB31, SEPTIN5, MIR320, COQ10B, DSG2, TOM1L1, WAPL, AP1S2, DENND4C, TCF21, LRIG2, UCHL5,
AUH, TMC7, COL2A1, TAF15, RRAS, CERT1, HNRNPDL, COG6, TRIM39, POMT1, VSTM4, RTTN, SMARCA1, MIOS, CHD4, SAMD8, CARMIL1, CTSS, THOC7, HDGF, HNRNPC, GRTP1, FRS2, TRAP1, PAN2,
TADA3, MIEF1, POT1, BOD1, RICTOR, RBPMS, EPB41, ACVR1B, VPS53, CSTF1, PRR5, RAB8B, FOLR2, CENPI, NIPSNAP1, RSRC2, SERINC2, ECI2, ESS2, ERCC6L2, TRUB1, ITPR3, LOC100521688, CDCP1, RETREG3,
PFKFB3, YBX3, VSIR, TMEM248, IQCE, SSB, INHA, HSD17B10, MORC2, ZGPAT, FOXRED2, F1SDC8_PIG, EXOSC1, UNC5B, SLC4A4, GBA2, HSD17B7, ATP6V1D, FCGR2B, KDM7A, PLAC9, TMEM214, LAMTOR1, FAM135A, HAUS6,
CREBBP, GYS1, EMX2, TMED4, ZNF362, CNOT9, TIMP4, VAC14, ZC3HAV1, THAP11, NUDT7, CADPS2, EFR3B, SULT4A1, AFDN, ZYG11B, ASS1, MXD4, HM13, XRN1, WRN, ADCY9, PLA1A, HDHD2, ATP2A3,
ELAPOR1, RBM7, LOC106506400, PREPL, SMARCB1, MAN1C1, CIDEA, ASH1L, PAFAH1B2, FZD6, PSMD3, PLCH1, TMEM65, RPS25, CSTF3, NR1H2, TSLIG3A, PIKFYVE, AIFM2, DPY19L3, SLC25A38, CLDN1, AGER, RCAN1, PANK3,
THAP12, SRP54, ZBTB7C, HYOU1, PRPSAP1, EPC2, TBC1D30, NLRP12, CD276, FHL1, IRAK3, NLK, PHIP, BTD, TRIP11, NUS1, CAMK2G, EXOC6B, NFS1, KIRREL1, DHX35, HOOK3, PYROXD1, TUT7, CHCHD3,
FSCN1, SCART1, TNFRSF1A, CTBP2, FBXO30, RASSF6, CDC25B, BRIX1, MTMR7, TMEM144, HENMT1, CACNG4, DLGAP2, DNMT3B, PPP2R5C, GCN1, PGD, MAK16, UQCC2, OXSM, SESTD1, WARS1, ERC1, TTLL10, ERMP1,
PDPK1, TMEM237, PANK2, SKIC2, ATP5MF, NABP1, NUDT19, ENTPD1, TVP23C, FNDC3A, AMD1, UROD, SNRPA, SMIM15, BBC3, FOXN4, CRACD, VAMP3, IDH3B, VEZT, HS6ST1, IFRD1, RBM26, SLA2, DLD,
BECN1, PELO, RHOT1, EEF1D, TAF4, ZDHHC17, FDXR, AP3B2, IGFBP4, CCDC127, LRRC27, AHNAK2, SUFU, MET, PLCB1, CREBRF, LRRC28, SLC38A12, KLF8, PARD3B, DIAPH2, GPR37, DPP9, CHUK, TENM3,
SFMBT2, KIAA1549, ARHGAP31, CHSY1, KCTD3, SNX29, TPMT, UMPS, ANXA6, PRCC, LYVE1, KCNE5, AIFM1, WWC2, SOBP, KANK4, SLC7A2, KANK1, KLHL2, TTC1, CIB2, CWF19L2, FBXL3, TBCB, LIAS,
PAK6, SEMA5A, SUMF1, BRCA1, TRDMT1, ATP8B2, SPNS1, SENP3, SALL2, C1QC, MAP7D1, SLC5A6, CHMP2A, FBXO33, CEP295, RWDD1, KLHL28, RRAGC, SLC35F6, GP1BB, MSL1, SARS1, TSC2, RNPEPL1, SH3BP2,
CPSF3, ENTPD7, SNX25, TLK2, TRIM9, PGM2, SERPINB5, PTPRD, RNF7, IGF2BP2, ANOS1-2, NUP50, TMEM106B, TMEM79, RALGAPA1, BCL2L1, MED10, TMEM47, TAF9B, TGFBRAP1, A0A5G2RHI4_PIG, CRYAB, FAP, GALNT11, MTMR10,
CEP104, ESYT1, SH3YL1, F1SE17_PIG, GDF3, PRICKLE2, MIR1224, CMKLR1, THSD4, PANK1, OGFOD2, PIP5KL1, MAP1LC3A, C8orf37, CRBN, ACSL1, TRNAU1AP, SNX3, AKAP12, MED6, HNRNPH3, SFXN4, ATP8B1, CIC, RNF217,
KIF1B, SETD7, FAM13C, IRAK4, CCT4, CDKN1A, IMMT, DERL3, OR13G1, DMPK, COPG2, CCDC71, PUS1, HDGFL3, SNRNP48, LOC110258620, UAP1, DXO, TMUB1, CMBL, SMAP2, VKORC1, AMOTL1, FDPS, PDP2,
FRMD6, NUCB1, UTP23, ARL2, EIF3D, SDF4, AQP9, DHRS3, ORMDL3, DLC1, A0A286ZS34_PIG, FBP1, EP400, KCNJ3, MEGF9, RBMS2, PABPC4, SLIRP, CSF2RB, KDM5A, MED12L, MTCP1, ELOB, AP1G2, KLF13,
ACAT1, PUS10, A0A287BHN8_PIG, OPA1, SCMH1, PHF11, CUL4B, ALS2, COX6B1, PIP4K2B, CNPY2, ZNF23, BCL2L11, DNHD1, MFNG, CRHR1, ACTG2, ATF2, RHBDF1, SIN3A, GSTK1, LOC110257935, NOTCH2, POPDC3, LRRC20,
SGCA, SEC23B, SORD, COBLL1, THOC2, SLC30A3, DUSP18, CYLD, A0A5G2R0P8_PIG, SLC25A37, ALDH6A1, RHOQ, DNAJC16, HSF4, MIR342, CD63, COG2, ROCK2, SRSF7, ASCC3, FAM114A1, TYROBP, EEF1AKMT3, HAX1, PI4K2A,
NACC1, ALPK1, ZDHHC1, CPSF4, CLN6, HDAC7, NIPAL3, PSEN1, PTPN1, ABHD5, HDAC4, IPO9, LOC100522401, LRP10, ZRANB2, ICMT, DNAJC13, MRPS24, RSC1A1, BMP2K, METTL3, CDK13, NAXE, ARHGAP28, PDIA2,
USP34, CSF1, ANLN, STXBP3, TLE4, CLDN6, DMTF1, CORO6, RNF149, PLEKHA1, SLC25A12, INTS9, HSPB6, ADGRF5, S1PR3, NAGK, CATSPER2, SNX18, APEH, GAN, ATP5MG, UGCG, INPP5A, ARRB2, CPLANE1,
MIR7-2, NFX1, ZZZ3, ACTR8, COX17, BEX3, RIN3, MYH1, DCUN1D3, SEC62, TBC1D22A, CNDP2, PPM1G, DUSP10, AP4E1, NFIL3, MRPS35, HIVEP2, WIPI2, HHEX, AQP5, CLNS1A, TRIM23, RETREG1, EIF2B5,
EI24, DNAJC10, LOC100524999, FANK1, SEC24C, ANKRD28, RBM42, SUSD4, ERGIC1, GPR137B, MAST4, TMEM263, ATL3, TIPRL, HRH4, SYT13, TWF1, SLC6A8, RALGDS, SORBS1, SLC19A1, PCM1, RNF122, STAT5A, COL18A1,
RTL1, ZBTB44, HMGCL, CAPZB, SLC25A27, PLPBP, BID, ASPH, NCBP3, SLC37A1, LOC100525239, CDK2AP1, CNOT11, FGFR1OP2, HSD17B2, RABEP1, TRAPPC9, HHIPL1, ANAPC4, ZC3H12D, NECAP2, ENO4, TRPS1, CDK8, MTERF3,
SVEP1, MAP4K3, ALDH1L2, IL1R1, PSMB3, TFAM, FAM102A, SYNCRIP, RARRES2, PNP, SUCLG2, SMNDC1, MORN4, NOVA2, PRKAR2B, SGPP2, COL22A1, TMEM154, BAMBI, KDM4C, SNX30, SYF2, SDE2, CMIP, CDAN1,
ZDHHC6, MOV10, BOLA3, ME2, ISLR, SEPTIN2, MANF, TSC1, ZMIZ2, CCDC50, TTC28, SLC30A5, SOCS3, ECE1, SNX13, MBIP, TMCC3, LMBR1, HADH, NECTIN2, GFUS, TAB1, C1GALT1, VPS39, HECTD2,
LGALS1, NDST2, BOD1L1, NBEAL2, SNAP29, FAM3A, UHMK1, ADGRA3, SLCO2B1, ARPC3, MKKS, ADAR, MARCHF6, HEBP2, CCM2, NIFK, PIGQ, VKORC1L1, SMAD6, STX6, FHIP1B, RNF144A, DIS3L2, ADAMTS13, STRADB,
ITSN1, AGTR1, ACAT2, SRBD1, CREB3, POLR2C, MAVS, ATP5F1E, WDR4, ERLIN2, DHRS7, GCC1, SERBP1, SEC23IP, PBX1, CHCHD5, FAM120B, RETSAT, MTMR3, IREB2, ARHGEF6, PNISR, ERH, LOC100152536, ADORA1,
ALG3, HECTD3, SCML1, P2RX4, AKAP17B, PLEKHM1, STK24, WASHC4, ZNF423, FHDC1, LAPTM4B, ANKS1A, SEMA6A, PPP4R2, PPIP5K1, HABP4, ZMYM2, CORO2A, STARD7, ssc-miR-199b-5p, NEK7, IDH3A, ZC3H7A, RPP30, MAFK,
GRB10, ENTPD6, DRG1, NGLY1, PITPNM3, NABP2, BAZ1B, PGLYRP1, NTAN1, TTC31, FZD7, TLE1, GAMT, TRADD, ATP5PO, HSPE1, CLTRN, C5orf15, VPS13B, TMEM259, USP25, TLR2, PIK3R1, MFGE8, KIAA1671,
GNA14, LNX2, NOL3, FAM13A, RASAL2, MIR210, LZTFL1, EFNA1, HMGB3, LIMCH1, NR2C1, SYBU, ARHGAP29, CIAO2B, TTI1, XKRX, NCBP2, SPPL3, CASK, EMC2, RIF1, PLPP5, PRPF4, BLZF1, DLG1,
ABR, PCDH1, ARMC9, RIDA, HAS1, SNX9, EIF5B, NDUFAB1, RPL7, PPP1R12B, SBF1, PARG, BMP7, STARD5, TMEM175, FBXW11, AOPEP, USP45, RAN, NHS, CLEC2D, ACE, GRB2, BACE1, SIKE1,
BZW2, CDC42EP4, MRC2, HACE1, VPS11, CABCOCO1, BIN1, HIPK4, GOLGB1, EDEM3, SOCS4, BAG3, COL14A1, PNPLA2, TBC1D13, PTPN14, ESYT2, LOC100515534, WDR55, EIF2AK3, KMT2D, AP5Z1, PXDN, PPM1L, SUPT7L,
SLC35B2, OSCAR, EPC1, HSD17B4, AMZ2, RBM15, LOC106504546, CUX1, GOLGA4, KDM1A, KTI12, CNPPD1, LAMA3, PRKD1, LOX, NHERF2, ANKRD13A, SLC25A44, NCS1, HCN3, STXBP5, TRIO, SLC38A6, ZNF862, VAPA,
TTLL5, ADAMTS9, FGD6, GPR180, BMP4, MIR874, WWOX, CPXM2, MTPAP, DCTN1, JMJD8, WDR31, TMEM260, NOM1, CNTN4, A0A5G2RBJ3_PIG, TNFRSF18, LZTR1, PRSS55, PLCB4, CIAPIN1, GABRE, ILKAP, MARVELD3, GNL1,
PFKFB2, SETD5, SEPTIN9, SEC23A, TMEM43, JPT1, LOXL2, CYP26B1, HMOX1, PHB1, RING1, RIMKLB, ALAS1, FPGS, SART3, NEK9, HADHB, RORA, ALMS1, MRTFB, C2, WWP1, RGL2, SLC2A8, TMX4,
PIGT, CAMTA2, MPC2, AGTRAP, SSH3, PARVB, GLYR1, KANSL2, LDLRAP1, DDX18, PLSCR4, DDAH1, ZXDC, A0A287ATV8_PIG, BCLAF3, PARP4, PAXBP1, COQ5, PYURF, TMEM115, SUMF2, SLC36A1, PITPNA, RNF41, KAT6A,
SSBP4, ADAM12, NIF3L1, KLF3, TEC, DNAJB12, TXNDC12, ILDR1, OSTN, STX16-NPEPL1, FNBP1, FYRD1, ZNF436, KLHL42, ZCCHC7, RNASEK, EDC4, HOXD8, SET, PKP2, SNRK, GINM1, LHFPL4, NOX4, SETDB2,
SLC29A3, DDX21, GARS1, TCERG1, RYR2, OSR1, ATPAF2, PIGV, ALAS2, GUCD1, CD53, STK38, BCAT2, KCNIP2, BRD4, CAMSAP2, SPHK1, RGS4, B4GAT1, NUDT21, VCPIP1, TMOD3, PIK3C2B, CEP164, ZFP1,
ZBTB6, PKP4, SHANK1, SGMS2, NT5DC3, MBOAT7, AHR, NRBP1, POGZ, SLC66A1, ATP5PB, POMT2, CD4, TET3, UBTD1, KDM6A, EMC1, ZNF565, ACVR2B, NSD2, M6PR, C6orf52, BAG2, C1orf131, DCLK2,
LAS1L, DIABLO, ZNF24, FIS1, SHOC2, ADRB1, SCAND1, MED9, WFDC1, C1orf53, WDR7, AP3S2, CC2D2A, CELF2, ZNF674, CIZ1, TES, LMNA, K7GNK3_PIG, RNASEH2B, PREX1, GLCE, TMEM278, DCP1A, CWH43,
ORMDL1, CLCN6, GTSF1, CPNE3, MTMR14, SETD1B, SRSF9, LOC100737265, C5orf24, PTPN12, ARPC5L, PCSK5, UBALD1, TMEM120B, PDE8A, TMEM203, SMN1, GPR39, KLHDC2, EHD4, SPG11, MYO5C, LRRC8A, PEX5, F1RW79_PIG,
MRPS21, ADNP2, ABCC5, NOL12, SLC49A3, XPR1, UPP1, KAT14, CP, CUTA, DENND2D, TUFM, EIF4E3, PREB, DACT2, CLK1, ADGRE5, TMEM141, PPP6R3, CCNB1, GTF3C4, LRTM2, MERTK, MRPS31, TRIM33,
YPEL1, SF3B4, WIPI1, SFXN5, TRPM7, ALKBH6, FJX1, CYB5A, ZNF800, ACP6, CXXC1, ANXA8, DDX52, MTMR9, KIF21B, PCIF1, MIR935, CCT2, METAP1, PPM1B, SZRD1, KPNA3, DLL1, GALNT18, CROT,
KLHL5, COX7A1, CRADD, CDC42BPB, NTN4, SNRNP200, FDXACB1, TRIM8, ANO10, MUC20, ZDHHC3, WDR72, CASS4, DRAM2, SLC41A3, AKAP10, SETX, ITGAV, VPS13D, PTGES2, TCAF1, ACADSB, NPAS2, IMP4, FBXO9,
EIF4E2, JAG1, MFAP2, EBAG9, PI4KB, SUDS3, FKBP1B, DGKE, SLC33A1, SERPINB1, SDC2, ACP1, ANKRD49, CRYL1, CYB5R3, U2AF1L4, MIR23A, HEATR5A, EIF1B, DIP2C, ZBTB22, MMAB, PCDH17, SOX17, DCAF1,
USP15, PNPLA3, KRT18, MRPL39, PTDSS1, NCK1, MON2, OBSL1, IRF3, GALK1, NCAPG2, SRRT, RC3H2, RPL27A, RAD21, ADPGK, SNX7, PDK1, DPM1, ATAD1, PRDX4, SESN1, CEP85, EYA2, ZMPSTE24,
HK1, VDAC3, UBR1, TM2D2, VWA5A, NUMA1, ABCF1, ABCF3, FUT2, RIC8B, SLC1A1, AMER1, PIGO, LZTS2, TBL1XR1, STRN4, PXMP4, MSRB3, C6orf89, CEP41, ZBTB11, SLC66A3, MRPL18, MRPS26, KIF7,
LOC100624152, RPAP2, ANKRD52, CHN2, KIF16B, ESCO1, LOC100624149, SLC33A2, ENTPD4, PTPRE, CABIN1, PM20D1, MANBAL, DDX1, PEDS1, XPO1, PCF11, RAB11FIP2, PHLPP2, PRIMA1, RLIM, RNF150, DHDDS, AFTPH, YIPF2,
SMAP1, EXOC7, CYTH4, PRPF39, SLC35G1, DPYSL2, LOC110257159, PDGFC, GABARAPL2, ADGRG2, COG1, ZNF518B, DENND11, HERC1, SLC35B3, CCDC43, TRPM6, TBPL1, ADSS2, WDR13, F8, EDF1, C1QA, SLC35B4, SLC15A1,
AGPAT5, FAR2, SLC7A8, AEBP2, PRSS16, USF1, ETS1, PLEC, VPS28, TMEM87A, NEMF, PA2G4, ATOSA, SPG7, A0A286ZHX0_PIG, MYO9A, UBXN2B, SKA2, NDUFS4, NSDHL, RFFL, CEP350, ASAP2, ARHGEF17, BAX,
TLE3, MRPL53, FKBP4, CCNL2, ICA1L, SLC9A2, SACM1L, CXCL12, BCL2L13, DTD1, FGF23, DEF8, CHD2, TMEM63A, DEK, UBE3A, CDK20, BTBD1, TNFAIP3, MGST3, PLXNB3, ST8SIA1, PRKAB2, ARHGEF16, PGRMC1,
PNRC1, PPM1F, ARID4B, RANGAP1, N4BP1, RELCH, BAG1, REST, SLA-DQA, TAF5L, GRK3, SERAC1, GNA12, PDCD5, SHISA5, CASP3, RFLNA, ELMO2, CTPS2, KCNMA1, CH25H, POLR3A, SNW1, NAB2, CMTM6,
RC3H1, THOC1, KDM5B, TAOK3, KRAS, NBEAL1, LZIC, MIR574, LAMB2, POPDC1, HLCS, U2SURP, METTL9, PRSS23, CDC5L, FICD, NAPG, CES1, HPSE, A0A5G2QG23_PIG, CYB561D1, RPP40, NR1D2, MAPK8, ABHD11,
PLPPR4, ACER2, HEXIM1, ARMH3, SLC7A7, ZNF706, ACY1, ZBTB7A, VPS41, DUSP5, RIPOR1, ANTKMT, SLC5A8, ABI1, TBC1D10A, FOXP3, KCNJ8, GRIA3, ABRACL, SLC52A2, SIK3, C12orf4, CYB5R1, IBTK, LRRC40,
BFAR, FOXN2, PCYT1A, UBE2W, DOK5, CAB39

Genes annotated directly: confidence 2, Array (1186):
A0A286ZUD7_PIG A0A287B6B5_PIG A0A287BDP1_PIG A0A5G2QBT0_PIG A0A5G2QCF0_PIG A0A5G2QKX6_PIG ABCB1 ABCB10 ABCB7 ABCC2 ABCG2A ABHD16A ABHD2 ABLIM1 ACER3 ACLY ACO1 ACOX1 ACSL4 ACSS1 ACSS3 ACTG1 ACTN1 ACTN4 ACTR10
ACTR1A ACTR2 ACTR3 ADAM28 ADAM9 ADD3 ADGRA2 ADGRG1 ADIPOR2 ADNP AFF4 AGA AGFG1 AGPAT2 AHNAK AIDA AIF1 AIMP1 AKAP13 AKR1A1 AKTIP ALDH3A2 ALG11 AMOT ANG
ANKLE2 ANKRD17 ANPEP ANTXR1 ANXA11 ANXA2 ANXA4 ANXA5 AP1G1 AP2M1 AP3M1 APEX1 APH1A APMAP APOD APOE AQP8 ARAF ARCN1 ARF1 ARF6 ARFGAP3 ARFGEF2 ARHGAP35 ARHGAP5
ARHGEF12 ARHGEF2 ARID2 ARID5B ARL15 ARL6IP1 ARL6IP6 ARNT ARPC1A ARPC1B ARPC2 ARPC4 ARPC5 ARRDC4 ARSA ARVCF ASAH1 ASCC2 ATAT1 ATF3 ATF4 ATF6 ATF6B ATF7IP ATG4A
ATP10B ATP11B ATP12A ATP13A3 ATP1A1 ATP1B3 ATP2B1 ATP5F1A ATP5F1B ATP5IF1 ATP5MC2 ATP6AP2 ATP6V0A2 ATP6V0A4 ATP6V0C ATP6V0D1 ATP6V0E1 ATP6V1A ATP6V1B1 ATP6V1B2 ATP6V1E1 ATP6V1G3 ATP8 ATP8A1 ATP9A
ATRAID ATRN ATRX ATXN1 ATXN2 B2M B4GALNT2 B4GALT1 B4GALT5 BACE2 BAIAP2L1 BBX BCL6 BCL7C BCL9L BCLAF1 BCR BGN BHLHE40 BICC1 BIRC6 BMPR2 BNIP3 BNIP3L BPNT2
BRAF BRD2 BTBD3 BTBD7 BUB3 BZW1 C16orf72 C1orf115 C1orf21 C1QB C1QTNF1 C5orf51 CA2 CACUL1 CALCOCO1 CALCRL CALD1 CALM1 CALU CAP1 CAPN2 CAV1 CBL CCAR1 CCDC186
CCDC25 CCDC6 CCN1 CCND2 CCNG1 CCNI CCNT2 CCNY CCSER2 CCT3 CD164 CD44 CD47 CD55 CD59 CD9 CDC42 CDC45 CDC73 CDIPT CDK4 CDK7 CDKL5 CDKN1B CDS2
CEBPD CES3 CETN2 CFH CFLAR CHCHD2 CHI3L1 CHMP4A CHP1 CHPF2 CHST11 CITED2 CKB CLCN3 CLCN5 CLDN3 CLDN4 CLDND1 CLIC4 CLINT1 CLIP1 CLSTN1 CLTC CLU CMPK1
CNDP1 CNGB1 CNIH4 CNN3 CNOT1 COL1A2 COL3A1 COL5A1 COL5A2 COL6A2 COL6A3 COPA COPG1 COPZ1 COX4I1 COX5A COX6A1 COX7A2L CPD CPEB2 CPEB4 CPOX CREB3L2 CREG1 CREM
CRYBG1 CSDE1 CSNK2A1 CSTB CTDSPL CTNNB1 CTRC CTSA CTSC CUL1 CUL3 CXADR CXCL16 CYB561 CYB5B CYBRD1 CYP11A1 CYP19A1 CYP51A1 DAB1 DAB2 DAD1 DAG1 DAZAP2 DBNDD2
DCAF7 DCN DCTN4 DCTPP1 DDOST DDR1 DDX17 DDX3X DDX6 DEGS1 DENND1B DGCR2 DGKH DICER1 DISP1 DKK1 DLG5 DNAJA2 DNAJC3 DOCK1 DOCK8 DPP4 DPP7 DPPA5 DPY30
DTNB DUSP1 DYNC1LI2 DYNLL1 DYNLL2 DYNLRB1 DYNLT1 DYRK1A ECE2 ECH1 ECPAS EDNRB EEF1B2 EGFR EGLN1 EIF1 EIF2A EIF3H EIF3L EIF4A1 EIF4A2 EIF4E EIF4EBP1 EIF4EBP2 EIF4G1
EIF4G3 EIF4H EIF5 EIF5A EIF6 ELF1 ELOVL1 ELOVL2 ELOVL5 EML4 ENDOD1 ENPP1 ENPP4 ENPP5 ENTPD8 ENTREP1 EPB41L4B EPHA4 EPHX1 EPRS1 EPS15 EPS8 ERAL1 ERBB3 ERCC3
ERGIC2 ERLEC1 ERP44 ESD ETNPPL ETV6 EWSR1 EXOC1 EXOC2 EXOC4 EXOSC7 EZR F11R F1RNZ2_PIG F1S4M2_PIG F1STV2_PIG FAXDC2 FBLN1 FBN1 FBXL20 FBXO21 FBXO28 FBXO8 FCGRT FDFT1
FEM1B FERMT2 FHIP2A FKBP10 FLNB FLOT1 FLRT3 FLT1 FMNL2 FMOD FNDC3B FOXK2 FOXN3 FOXO1 FOXO3 FOXO4 FRRS1 FRY FRYL FTL FUBP1 FUCA1 FUS FUT9 FXYD3
FYCO1 FYN FZD4 FZD5 G3BP1 GAB1 GABARAP GABBR1 GALM GALNS GALNT10 GANAB GATA3 GBA1 GCA GDI2 GET4 GFPT1 GGN GGTA1 GHITM GHSR GJA1 GLA GLG1
GLIS3 GLRX5 GLT8D1 GLTP GLUD1 GM2A GMFB GNA13 GNAI1 GNAI2 GOLM1 GOLPH3L GOSR1 GOT1 GOT2 GPAT4 GPBP1 GPC3 GPI GPM6B GPR107 GPR183 GPRC5B GPX4 GRAMD2A
GREM1 GSC2 GSK3B GTF2A2 H2AZ1 H3-3A HACD2 HACD3 HBB HDAC1 HEBP1 HECTD1 HEPHL1 HEXA HIC2 HIF1A HIF1AN HIP1R HIPK1 HLA-DRA HMBOX1 HMGCS1 HMGN4 HNF1B HNRNPA1
HNRNPF HNRNPK HNRNPL HNRNPUL1 HPGD HSD11B1 HSD11B2 HSD17B12 HSD17B8 HSD3B1 HSP90AA1 HSP90AB1 HSP90B1 HSPA5 HSPD1 HTRA1 HUWE1 ID2 IDE IDH2 IFI30 IGBP1 IGF2R IGFBP5 IGFBP7
IL6ST ILRUN INO80D INSIG1 IPO5 IQGAP1 ISG12(A) IST1 ITGA1 ITGA3 ITGB1 ITPA IVNS1ABP JMJD1C JOSD1 JUP KARS1 KCMF1 KCNK1 KDR KIDINS220 KIF13B KIF5B KIFBP KLF5
KLF6 KLHDC10 KLHL22 KLHL24 KLHL9 KMT2A KMT2C KMT2E KPNB1 KREMEN1 KRT8 KRTCAP2 LAMA2-2 LAMB1 LAMC1 LAMP1 LAMTOR3 LAMTOR5 LAPTM4A LARP1 LARP4B LBP LCLAT1 LDHB LEF1
LENG8 LGALS3 LGALS8 LGALS9 LGALSL LIFR LIMA1 LIMD1 LIPA LIPG LITAF LMAN1 LMBRD2 LMO7 LMTK2 LOC100127131 LOC100152566 LOC100154071 LOC100158121-2 LOC100513450 LOC100515348 LOC100515554 LOC100517166 LOC100519675 LOC100621389-5
LOC100624648 LOC100624650 LOC100737113 LOC100739719 LOC102164863 LOC102165761 LPCAT3 LRP2 LRPAP1 LRRC58 LSM1 LTBP1 LUZP1 LY6G5B LYST LYZ MAB21L3 MACF1 MAGT1 MAL2 MAN1A2 MAPK1 MAPK1IP1L MAPKBP1 MAPRE1
MARK1 MATN4 MAX MBNL1 MBOAT2 MCCC2 MCL1 MCOLN2 MDH1 ME1 MEAF6 MED12 MED13 MED13L MED28 MEF2D MEP1B MEST MEX3C MFSD6 MGA MGLL MGP MICU2 MIEN1
MIER3 MINK1 MIR328 MKLN1 MLEC MLF2 MLLT10 MMADHC MMP2 MORF4L1 MORF4L2 MOSPD1 MPPED2 MPZL1 MRPL17 MRPL49 MRPS10 MS4A8 MSL3 MSMO1 MSN MTDH MTR MYADM MYH11
MYL12A MYL9 MYLIP MYO10 MYO1D MYO6 MYOF NACA NBR1 NCEH1 NCKAP1 NCOA1 NCOA2 NCOA6 ND3 ND4L NDFIP2 NDRG1 NDUFB8 NDUFV2 NDUFV3 NELFCD NEU1 NF1 NFE2L1
NFE2L2 NICN1 NID1 NIPSNAP3A NISCH NKTR NMT1 NOP58 NPC1 NPC2 NPEPPS NPL NR2F2 NRAS NRK NRP1 NSD3 NTAQ1 NUCKS1 NUDT4 NUFIP2 OAT ODF2 OGA OGDH
OLA1 OPTN ORMDL2 OSTM1 OTUD5 OXA1L OXSR1 PABIR2 PABPC1 PABPN1 PAFAH1B1 PAK1 PAK2 PAN3 PAPOLA PAPSS2 PAQR5 PARM1 PARVA PAX2 PBX2 PCBP1 PCBP2 PCMTD1 PCOLCE
PCSK6 PCYOX1 PDCD6IP PDE4D PDGFRA PDHA1 PDIA4 PDIA6 PEG3 PEPD PERP PFN2 PGAM1 PGK1 PGM5 PGRMC2 PHF20L1 PHYH PI4KA PICALM PIGA PIGB PIK3C2A PIK3C3 PIP4K2A
PITPNB PKIG PKM PKN2 PLA2R1 PLAGL1 PLAUR PLD3 PLEKHA8 PLLP PLP2 PLPP1 PLPP2 PLPP3 PLS1 PLTP PLXNA1 PNRC2 POGK POLR2A PON2 POSTN PPA1 PPARG PPIA
PPIB PPIF PPM1A PPP1CB PPP1CC PPP1R12A PPP1R2 PPP2CB PPP2R1A PPP2R1B PPP3CA PPP3CB PPP4R3B PPT1 PPT2 PRDM2 PRDX1 PRELID3B PRKAR2A PRLR PRNP PROM2 PRP4K PRPF8 PRRC2A
PRRC2C PSENEN PSMA4 PSMB1 PSMB4 PSMB6 PSME3 PTBP3 PTGES PTGFR PTMA PTP4A1 PTPN13 PTPN4 PUM1 PWWP3B PXK QDPR QKI QSOX1 R3HDM2 RAB10 RAB11A RAB14 RAB15
RAB1A RAB40B RAB5A RAB7A RAB9A RACK1 RAD23B RAE1 RAI14 RALBP1 RALGAPB RAPH1 RASGEF1A RASGRP1 RB1CC1 RBBP7 RBM39 RBM47 RBMX RBP7 RDX RECK REEP3 REPS1 RER1
REXO2 RGS5 RHBDD2 RIOK3 RIT1 RMND5A RNASET2 RNF10 RNF11 RNF13 RNF146 RNF4 RNPS1 ROMO1 RPL10A RPL12 RPL14 RPL19 RPL24 RPL34 RPL36AL RPL5 RPL6 RPL8 RPN1
RPRD2 RPS18 RPS24 RPS27 RPS5 RPS6 RPS9 RPSA RRAGA RRBP1 RSPO3 RSPRY1 RTL6 RTN3 RUBCN RYK S100A11 SAP18 SAR1A SARAF SAT1 SC5D SCAMP2 SCAMP3 SCARB1
SCARB2 SCD SCNN1A SCPEP1 SDC4 SDCBP SDHA SEC24D SEC31A SEC61A1 SEC63 SECISBP2L SEL1L SELENOF SELENOP SERINC1 SERINC3 SERP1 SERPINE1 SERPINF1 SERPINH1 SERTAD2 SETD3 SF3A1 SF3B1
SF3B3 SFRP1 SFT2D1 SGCE SGK1 SGPL1 SHTN1 SKP2 SLA-11 SLA-2 SLA-DRB1 SLAIN2 SLC12A7 SLC13A4 SLC15A2 SLC16A1 SLC16A10 SLC1A3 SLC1A5 SLC25A3 SLC25A43 SLC25A5 SLC26A6 SLC27A2 SLC29A1
SLC2A12 SLC2A13 SLC2A5 SLC30A6 SLC30A9 SLC31A1 SLC38A2 SLC39A11 SLC39A14 SLC39A2 SLC39A7 SLC39A9 SLC3A1 SLC3A2 SLC40A1 SLC44A1 SLC44A4 SLC47A2 SLC49A4 SLC50A1 SLC60A1 SLC6A6 SLC7A4 SLCO1A2 SLCO2A1
SLK SMAD4 SMARCA2 SMARCA5 SMPDL3A SMPDL3B SMS SNAI2 SND1 SNU13 SNX5 SOD3 SORT1 SOS2 SPAG1 SPARCL1 SPATS2L SPCS2 SPINT2 SPOCK1 SPTLC3 SQLE SRD5A1 SREBF2 SRF
SRI SRPK1 SRPRA SRPRB SRPX SRRM2 SRSF1 SRSF2 SRSF3 ssc-miR-202-5p ssc-miR-499-5p SSR3 ST13 ST14 STAM2 STAT3 STAU1 STAU2 STEAP4 STIM1 STOX2 STRN STT3A STT3B STX5
SUCLG1 SULT2A1 SUMO2 SURF4 SUSD6 SUZ12 SYNGR1 SYNJ2BP SYPL1 SYTL2 TACC1 TACSTD2 TAF1 TAF4B TAGLN2 TANC2 TAOK1 TAX1BP1 TBCD TBX3 TC2N TCF7L2 TEAD1 TEK TENT5A
TENT5C TET1 TET2 TFCP2L1 TFG TFRC TGFBR2 TGM2 THBS1 THRAP3 TIMP1 TIMP3 TINAGL1 TJP1 TLR3 TLR4 TM4SF1 TM4SF5 TM9SF2 TM9SF3 TM9SF4 TMED10 TMED2 TMEM229A TMEM245
TMEM254 TMEM41B TMEM45A TMEM9B TMPRSS2 TNFRSF1B TNKS TNKS2 TOMM22 TP53INP1 TPI1 TPM1 TPP2 TPST1 TRAK1 TRAK2 TRAM1 TRAM2 TRAPPC6B TRIOBP TRIP12 TRPC4AP TRPV5 TRRAP TSC22D1
TSC22D3 TSPAN3 TSTD1 TTC13 TTC22 TTC39A TTC7B TUBA4A TUBB TUSC3 TUT4 TXN TXNDC11 TXNDC15 TXNDC5 TXNIP UBA1 UBA3 UBAP2 UBAP2L UBASH3B UBB UBE2J1 UBE2K UBE2L3
UBE2Z UBE4A UBE4B UBN2 UBR4 UGGT1 UGP2 UQCRC2 UROS USP22 USP24 USP3 USP7 USP9X UTRN UXS1 VAPB VCAN VCL VCP VDAC2 VEGFA VGLL3 VIM VPS26A
VPS29 VPS36 VPS4B VSIG4 WAC WASHC5 WDR82 WIPF2 WLS WSB1 WWTR1 XBP1 XPNPEP1 YEATS2 YIPF3 YPEL5 YWHAH YWHAQ YWHAZ ZAR1 ZBTB10 ZBTB17 ZDHHC20 ZFAND3 ZFHX3
ZFP36L1 ZFP64 ZMAT1 ZMYM3 ZNF207 ZNF644 ZNF652 ZNRF2 ZNRF3 ZYX ZZEF1

Genes annotated directly: confidence 3, Array (89):
- COL6A1 (collagen type VI alpha 1 chain)
- GNAS (GNAS complex locus)
- HSPA8 (heat shock protein family A (Hsp70) member 8)
- SON (SON DNA and RNA binding protein)
- SLC2A3 (solute carrier family 2 member 3)
- UPTI (plasmin trypsin inhibitor)
- MAGED1 (MAGE family member D1)
- IGF2 (insulin like growth factor 2)
- ND1 (NADH dehydrogenase subunit 1)
- ACTA2 (actin alpha 2, smooth muscle)
- THY1 (Thy-1 cell surface antigen)
- SSR2 (signal sequence receptor subunit 2)
- ACP5 (acid phosphatase 5, tartrate resistant)
- HAVCR1 (hepatitis A virus cellular receptor 1)
- GRN (granulin precursor)
- ITM2B (integral membrane protein 2B)
- LAMP2 (lysosomal associated membrane protein 2)
- TIMP2 (TIMP metallopeptidase inhibitor 2)
- NFAT5 (nuclear factor of activated T cells 5)
- LGMN (legumain)
- MDH2 (malate dehydrogenase 2)
- EEF1A1 (eukaryotic translation elongation factor 1 alpha 1)
- ITM2C (integral membrane protein 2C)
- WBP11 (WW domain binding protein 11)
- RPS4X (ribosomal protein S4 X-linked)
- BAG6 (BAG cochaperone 6)
- TMSB4X (thymosin beta 4 X-linked)
- MBNL3 (muscleblind like splicing regulator 3)
- SPARC (secreted protein acidic and cysteine rich)
- PLET1 (placenta expressed transcript 1)
- SPP1 (secreted phosphoprotein 1)
- CTSB (cathepsin B)
- APLP2 (amyloid beta precursor like protein 2)
- TMBIM6 (transmembrane BAX inhibitor motif containing 6)
- GLUL (glutamate-ammonia ligase)
- FKBP1A (FKBP prolyl isomerase 1A)
- PLS3 (plastin 3)
- NUDT3 (nudix hydrolase 3)
- ITGA2 (integrin subunit alpha 2)
- ND2 (NADH dehydrogenase subunit 2)
- LUM (lumican)
- SOD1 (superoxide dismutase 1)
- RPS3 (ribosomal protein S3)
- FGFR2 (fibroblast growth factor receptor 2)
- AKR1B1 (aldo-keto reductase family 1 member B)
- COX1 (cytochrome c oxidase subunit I)
- SLPI (secretory leukocyte peptidase inhibitor)
- GAPDH (glyceraldehyde-3-phosphate dehydrogenase)
- SDHB (succinate dehydrogenase complex iron sulfur subunit B)
- ssc-miR-10a-5p
- CYTB (cytochrome b)
- TMEM59 (transmembrane protein 59)
- WFDC2 (WAP four-disulfide core domain 2)
- CTSH (cathepsin H)
- CFL1 (cofilin 1)
- COX2 (cytochrome c oxidase subunit II)
- TMSB10 (thymosin beta 10)
- ACTB (actin beta)
- IGFBP2 (insulin like growth factor binding protein 2)
- FN1 (fibronectin 1)
- COX3 (cytochrome c oxidase subunit III)
- MUC13 (mucin 13, cell surface associated)
- A2M (alpha-2-macroglobulin)
- YWHAB (tyrosine 3-monooxygenase/tryptophan 5-monooxygenase activation protein beta)
- CTBS (chitobiase)
- ATP6 (ATP synthase F0 subunit 6)
- JAK1 (Janus kinase 1)
- TSPAN1 (tetraspanin 1)
- CTSZ (cathepsin Z)
- CAPN6 (calpain 6)
- RPS12 (ribosomal protein S12)
- ND4 (NADH dehydrogenase subunit 4)
- LOC100511891 (Protein PIP-1)
- CST3 (cystatin C)
- DDX39B (DExD-box helicase 39B)
- BSG (basigin)
- RPL4 (ribosomal protein L4)
- LOC100737768 (hemoglobin subunit alpha-like)
- EPAS1 (endothelial PAS domain protein 1)
- PSAP (prosaposin)
- BPI (bactericidal permeability increasing protein)
- PDIA3 (protein disulfide isomerase family A member 3)
- RNASE1 (ribonuclease A family member 1, pancreatic)
- CRIM1 (cysteine rich transmembrane BMP regulator 1)
- A0A287ALR0_PIG
- CLDN8 (claudin 8)
- ATP5MC1 (ATP synthase membrane subunit c locus 1)
- ND5 (NADH dehydrogenase subunit 5)
- APP (amyloid beta precursor protein)
